regulation of cell communication by electrical coupling
Mus musculus, Gene Ontology annotations

Any process that modulates the frequency, rate or extent of cell communication via electrical coupling. Cell communication via electrical coupling is the process that mediates signaling interactions between one cell and another cell by transfer of current between their adjacent cytoplasms via intercellular protein channels.

Identifier: GO:0010649
Parent terms: is a regulation of cell communication
Regulates: regulates cell communication by electrical coupling
Child terms with annotated genes: positive regulation of cell communication by electrical coupling (2); negative regulation of cell communication by electrical coupling (2); regulation of cell communication by electrical coupling involved in cardiac conduction (9)
Aspect: biological process
Evidence codes: IEA electronic annotation; ISO sequence orthology

Genes annotated directly (4):
- Camk2d (calcium/calmodulin-dependent protein kinase II, delta): involved in, ISO
- Gja5 (gap junction protein, alpha 5): involved in, ISO; IEA
- Gja1 (gap junction protein, alpha 1): involved in, ISO
- Casq2 (calsequestrin 2): involved in, IEA; ISO

Further genes annotated to more specific terms (12):
- Ank3 (ankyrin 3, epithelial)
- Cabp1 (calcium binding protein 1)
- Calm1 (calmodulin 1)
- Calm2 (calmodulin 2)
- Calm3 (calmodulin 3)
- Cav1 (caveolin 1, caveolae protein)
- Gjd3 (gap junction protein, delta 3)
- Hrc (histidine rich calcium binding protein)
- Irx3 (Iroquois related homeobox 3)
- Pde4d (phosphodiesterase 4D, cAMP specific)
- Sri (sorcin)
- Tmem43 (transmembrane protein 43)
